# Sodium transport

Organism: Homo sapiens
Source: Human Protein Atlas

Genes (127):
- SLC13A4 (solute carrier family 13 member 4)
- ATP1A3 (ATPase Na+/K+ transporting subunit alpha 3)
- SLC9A4 (solute carrier family 9 member A4)
- FXYD5 (FXYD domain containing ion transport regulator 5)
- ATP1A1 (ATPase Na+/K+ transporting subunit alpha 1)
- SCN4A (sodium voltage-gated channel alpha subunit 4)
- SCN1A (sodium voltage-gated channel alpha subunit 1)
- SLC13A3 (solute carrier family 13 member 3)
- HCN1 (hyperpolarization activated cyclic nucleotide gated potassium channel 1)
- SLC6A8 (solute carrier family 6 member 8)
- SLC24A2 (solute carrier family 24 member 2)
- SCN5A (sodium voltage-gated channel alpha subunit 5)
- SLC5A7 (solute carrier family 5 member 7)
- SLC12A1 (solute carrier family 12 member 1)
- ATP12A (ATPase H+/K+ transporting non-gastric alpha2 subunit)
- SLC17A1 (solute carrier family 17 member 1)
- SCN4B (sodium voltage-gated channel beta subunit 4)
- SCNN1G (sodium channel epithelial 1 subunit gamma)
- SLC5A5 (solute carrier family 5 member 5)
- SLC5A10 (solute carrier family 5 member 10)
- HCN4 (hyperpolarization activated cyclic nucleotide gated potassium channel 4)
- ATP1B1 (ATPase Na+/K+ transporting subunit beta 1)
- FXYD2 (FXYD domain containing ion transport regulator 2)
- KCNK9 (potassium two pore domain channel subfamily K member 9)
- SLC9A2 (solute carrier family 9 member A2)
- SLC10A1 (solute carrier family 10 member 1)
- SLC9C2 (solute carrier family 9 member C2 (putative))
- ASIC5 (acid sensing ion channel subunit family member 5)
- SLC9B2 (solute carrier family 9 member B2)
- SCN9A (sodium voltage-gated channel alpha subunit 9)
- SLC9A3 (solute carrier family 9 member A3)
- SCN8A (sodium voltage-gated channel alpha subunit 8)
- SLC10A4 (solute carrier family 10 member 4)
- SLC60A2 (solute carrier family 60 member 2)
- SLC4A10 (solute carrier family 4 member 10)
- SLC23A1 (solute carrier family 23 member 1)
- SLC38A7 (solute carrier family 38 member 7)
- SLC17A3 (solute carrier family 17 member 3)
- SLC38A11 (solute carrier family 38 member 11)
- SLC24A4 (solute carrier family 24 member 4)
- SLC34A1 (solute carrier family 34 member 1)
- CNGB1 (cyclic nucleotide gated channel subunit beta 1)
- SLC5A9 (solute carrier family 5 member 9)
- SLC8A2 (solute carrier family 8 member A2)
- SLC13A1 (solute carrier family 13 member 1)
- FXYD6 (FXYD domain containing ion transport regulator 6)
- SCNN1A (sodium channel epithelial 1 subunit alpha)
- SLC10A5 (solute carrier family 10 member 5)
- ASIC3 (acid sensing ion channel subunit 3)
- SLC5A1 (solute carrier family 5 member 1)
- SLC5A12 (solute carrier family 5 member 12)
- SLC5A8 (solute carrier family 5 member 8)
- SLC9B1 (solute carrier family 9 member B1)
- SCN3B (sodium voltage-gated channel beta subunit 3)
- SLC10A6 (solute carrier family 10 member 6)
- SLC9A9 (solute carrier family 9 member A9)
- HCN3 (hyperpolarization activated cyclic nucleotide gated potassium channel 3)
- NALCN (sodium leak channel, non-selective)
- COMMD3 (COMM domain containing 3)
- SLC9C1 (solute carrier family 9 member C1)
- SLC17A4 (solute carrier family 17 member 4)
- SLC17A7 (solute carrier family 17 member 7)
- SCN10A (sodium voltage-gated channel alpha subunit 10)
- SLC23A2 (solute carrier family 23 member 2)
- COMMD9 (COMM domain containing 9)
- SLC4A7 (solute carrier family 4 member 7)
- SLC9A8 (solute carrier family 9 member A8)
- SLC4A8 (solute carrier family 4 member 8)
- SCN2B (sodium voltage-gated channel beta subunit 2)
- SLC38A4 (solute carrier family 38 member 4)
- ATP1B2 (ATPase Na+/K+ transporting subunit beta 2)
- SLC17A8 (solute carrier family 17 member 8)
- CNGA1 (cyclic nucleotide gated channel subunit alpha 1)
- SLC34A2 (solute carrier family 34 member 2)
- SCN2A (sodium voltage-gated channel alpha subunit 2)
- SCN3A (sodium voltage-gated channel alpha subunit 3)
- FXYD4 (FXYD domain containing ion transport regulator 4)
- SLC5A6 (solute carrier family 5 member 6)
- FXYD1 (FXYD domain containing ion transport regulator 1)
- SLC13A5 (solute carrier family 13 member 5)
- SLC10A7 (solute carrier family 10 member 7)
- SLC5A3 (solute carrier family 5 member 3)
- SLC22A5 (solute carrier family 22 member 5)
- SLC17A6 (solute carrier family 17 member 6)
- FXYD7 (FXYD domain containing ion transport regulator 7)
- SLC8A3 (solute carrier family 8 member A3)
- SLC17A2 (solute carrier family 17 member 2)
- SLC4A5 (solute carrier family 4 member 5)
- SLC5A2 (solute carrier family 5 member 2)
- KCNK3 (potassium two pore domain channel subfamily K member 3)
- SLC5A11 (solute carrier family 5 member 11)
- SLC4A4 (solute carrier family 4 member 4)
- SCNN1D (sodium channel epithelial 1 subunit delta)
- SLC38A2 (solute carrier family 38 member 2)
- ATP1B3 (ATPase Na+/K+ transporting subunit beta 3)
- CNGA3 (cyclic nucleotide gated channel subunit alpha 3)
- SCNN1B (sodium channel epithelial 1 subunit beta)
- SLC12A3 (solute carrier family 12 member 3)
- SLC38A1 (solute carrier family 38 member 1)
- ASIC2 (acid sensing ion channel subunit 2)
- SLC8B1 (solute carrier family 8 member B1)
- SLC8A1 (solute carrier family 8 member A1)
- SLC6A15 (solute carrier family 6 member 15)
- SLC12A2 (solute carrier family 12 member 2)
- SLC10A2 (solute carrier family 10 member 2)
- SLC9A7 (solute carrier family 9 member A7)
- FXYD3 (FXYD domain containing ion transport regulator 3)
- SCN11A (sodium voltage-gated channel alpha subunit 11)
- SLC6A17 (solute carrier family 6 member 17)
- ASIC4 (acid sensing ion channel subunit family member 4)
- SLC38A3 (solute carrier family 38 member 3)
- SLC34A3 (solute carrier family 34 member 3)
- SLC9A6 (solute carrier family 9 member A6)
- ATP1A4 (ATPase Na+/K+ transporting subunit alpha 4)
- TRPM2 (transient receptor potential cation channel subfamily M member 2)
- ATP1A2 (ATPase Na+/K+ transporting subunit alpha 2)
- SLC9A5 (solute carrier family 9 member A5)
- HCN2 (hyperpolarization activated cyclic nucleotide gated potassium and sodium channel 2)
- SLC5A4 (solute carrier family 5 member 4)
- SLC24A3 (solute carrier family 24 member 3)
- SLC24A5 (solute carrier family 24 member 5)
- SLC22A4 (solute carrier family 22 member 4)
- SLC13A2 (solute carrier family 13 member 2)
- ASIC1 (acid sensing ion channel subunit 1)
- SCN1B (sodium voltage-gated channel beta subunit 1)
- SLC20A2 (solute carrier family 20 member 2)
- SLC9A1 (solute carrier family 9 member A1)
